Gene group: Solute carrier family 22 (SLC22)
Species: Homo sapiens
Database: HGNC gene groups
Description: References: PMID:23506881, PMID:35901096.
Identifier: HGNC group 2173
Parent terms: subgroup of Solute carrier families (SLC)

Members (27):
- SLC22A1 (solute carrier family 22 member 1)
- SLC22A10 (solute carrier family 22 member 10 (gene/pseudogene))
- SLC22A11 (solute carrier family 22 member 11)
- SLC22A12 (solute carrier family 22 member 12)
- SLC22A13 (solute carrier family 22 member 13)
- SLC22A14 (solute carrier family 22 member 14)
- SLC22A15 (solute carrier family 22 member 15)
- SLC22A16 (solute carrier family 22 member 16)
- SLC22A17 (solute carrier family 22 member 17)
- SLC22A2 (solute carrier family 22 member 2)
- SLC22A20P (solute carrier family 22 member 20, pseudogene)
- SLC22A23 (solute carrier family 22 member 23)
- SLC22A24 (solute carrier family 22 member 24)
- SLC22A25 (solute carrier family 22 member 25)
- SLC22A3 (solute carrier family 22 member 3)
- SLC22A31 (solute carrier family 22 member 31)
- SLC22A4 (solute carrier family 22 member 4)
- SLC22A5 (solute carrier family 22 member 5)
- SLC22A6 (solute carrier family 22 member 6)
- SLC22A7 (solute carrier family 22 member 7)
- SLC22A8 (solute carrier family 22 member 8)
- SLC22A9 (solute carrier family 22 member 9)
- SV2A (synaptic vesicle glycoprotein 2A)
- SV2B (synaptic vesicle glycoprotein 2B)
- SV2C (synaptic vesicle glycoprotein 2C)
- SVOP (SV2 related protein)
- SVOPL (SVOP like)
